# DNA-directed RNA polymerase complex (GO:0000428)

Organism: Saccharomyces cerevisiae
Source: YeastEnrichr library GO Cellular Component 2018
Set type: genes annotated to a Gene Ontology cellular component

Genes (15):
MTF1, RPA12, RPB3, RPB11, RPB10, RPC11, RPO41, RPB5, RPO26, RPC25, RPB9, RPC40, RPB7, RPA43, RPC19
